Rhabdomyosarcoma
Homo sapiens, Harmonizome dataset DisGeNET Gene-Disease Associations

Link: https://www.disgenet.org/browser/0/1/0/C1849385
Set type: disease
Association: gene-disease associations curated from genetic association studies
Measurement: genetic association by data aggregation from genome-wide association and other genetic association studies

Genes (522):
AADAC, ABCB1, ABCB4, ABCC1, ABCG2, ACKR3, ACTB, ACTL6A, ACVRL1, AGER, AHSA1, AIMP2, AKT1, ALB, ALK, ALPI, ALPP, ANGPT2, ANKRD1, ANKRD2, ANPEP, AP2A1, AP2B1, APEX1, APP,
ARHGAP24, ARHGEF25, ARPC5, ARRB1, ATM, ATP2B1, BAG3, BAGE, BCL2, BCL2L1, BFSP2, BIRC2, BMF, BMP2, BMP4, BRAF, BRCA1, BRD1, BUB1, BUB1B, BUB3, CA5A, CA8, CARM1, CASP3,
CASP8, CAV1, CAV2, CAV3, CAVIN1, CAVIN4, CCDC88A, CCK, CCL11, CCL2, CCL5, CCN3, CCND1, CCND2, CD274, CD47, CD99, CDC42, CDH15, CDK4, CDKN1A, CDKN1C, CDKN2A, CDKN2B, CDKN2C,
CEACAM3, CEACAM5, CEACAM7, CEP164, CEP57, CETN1, CFH, CFHR1, CHEK2, CHPT1, CHRNG, CIB2, CIC, CIITA, CKAP4, CLTC, CLTCL1, CMTR1, CNR1, COIL, COL11A2, CRK, CRKL, CTNNB1, CXCL12,
CXCL16, CXCL8, CXCR2, CXCR4, CYP2B6, DAG1, DCC, DEPDC1B, DES, DHDDS, DICER1, DLK1, DLL1, DMD, DMPK, DNER, DNMT3B, DUX1, DUX4, DYRK1B, EDN3, EFS, EGF, EGFR, EGR1,
EIF3K, EML4, ENG, ENO2, ENOX2, EPHA3, EPHB2, EPHB4, EPO, EPOR, ERBB2, ERBB3, ERG, ESR1, ESR2, ETV4, ETV6, ETV7, EWSR1, EZH2, EZR, F2R, F2RL2, F3, FABP2,
FADD, FAM193B, FBXW4, FCGRT, FEM1A, FEV, FGF2, FGFR1, FGFR3, FGFR4, FHL2, FLT1, FN1, FNDC5, FOLH1, FOXF1, FOXF2, FOXM1, FOXO1, FOXO3, FOXS1, FSD1, FSD1L, FUS, G6PD,
GABPA, GGCT, GLB1, GLI1, GLI2, GLI3, GOLPH3, GOLPH3L, GORASP1, GPC3, GPC5, GPT, GRAP2, GSK3B, H2AX, HDAC3, HDAC4, HDAC6, HDAC9, HES1, HES6, HEY1, HGF, HIC1, HIF1A,
HLA-A, HLA-DMA, HMGA2, HMGB1, HMGXB3, HMOX1, HNRNPH1, HOXB6, HPSE, HRAS, HRG, HSP90AA1, HSPA4, IAPP, ICAM1, IFNG, IGF1, IGF1R, IGF2, IGF2BP1, IGFBP2, IGFBP6, IL15, IL1R1, IL21,
IL22, IL24, IL4, IL6, IL6ST, ILK, INSM1, INSR, INSRR, IRS1, ITGA2, ITGAM, JAG1, JARID2, KAT2B, KDM1A, KIDINS220, KIF22, KIT, KITLG, KRAS, LARGE1, LEF1, LGALS3, LIF,
LMO4, LRPPRC, LTK, LUC7L3, MAGT1, MAML1, MAP2K4, MAP2K7, MAP3K10, MAPK1, MAPK14, MAPK3, MAPK8, MARCKSL1, MB, MBD2, MC1R, MCL1, MDM2, MDM4, MEF2C, MEF2D, MERTK, MET, MGMT,
MIB1, MINDY3, MKI67, MLH1, MMP14, MMP2, MMP9, MMRN1, MOK, MPST, MRM2, MSH2, MSH6, MSTN, MSTO1, MT-CO2, MTMR11, MTOR, MYC, MYCN, MYF5, MYF6, MYL1, MYOD1, MYOG,
NACA, NANS, NBN, NCOA1, NCOA2, NELL1, NES, NEU2, NF1, NFE2L2, NFKB1, NGF, NHS, NLRP2, NOG, NOS1, NOS2, NOTCH1, NOTCH3, NPM1, NR0B1, NR1I2, NR4A1, NRAS, NTRK1,
NUTM1, OBP2A, ODC1, OLFM1, OLIG2, ORAI1, P4HTM, PACC1, PAK1, PAM, PANX1, PARD3, PARP1, PAX3, PAX5, PAX7, PAX9, PCDHA4, PCNA, PDGFC, PDGFRA, PDGFRB, PDIK1L, PDLIM5, PDPK1,
PGP, PHB2, PHOX2B, PIK3CA, PIK3CB, PIK3CD, PIK3CG, PKN1, PLAG1, PLAT, PLAU, PLG, PLIN5, PLK1, PMS2, PNPLA2, POLDIP2, POU4F1, PPARA, PPP1R12A, PPRC1, PRKCI, PROM1, PRSS57, PSG2,
PTBP1, PTCH1, PTCH2, PTEN, PTGS2, PTH, PTHLH, PTMA, PTPN11, PTPN22, PTPRC, PVALB, RAF1, RAG2, RASGRF1, RB1, RBBP7, RBPJ, RELA, RGN, RGS5, RHD, RHOA, RITA1, RNF19A,
ROCK1, RPE65, RPS6KA2, RRM2, SATB2, SDF4, SERPINE1, SERPINF1, SERPING1, SETD2, SGCA, SGK1, SHH, SIRT1, SIRT2, SIX1, SLC12A9, SLC16A3, SLC16A4, SLC2A1, SLC52A2, SLC67A1, SLFN11, SLPI, SMAD4,
SMARCA1, SMARCA4, SMARCB1, SMO, SMUG1, SMYD1, SNAI1, SNRPF, SOS1, SOX11, SOX2, SP1, SP3, SPP1, SPRY1, SPRY2, SPRY4, SRMS, SS18, SSX1, SSX2, ST8SIA2, ST8SIA4, STAT3, STAT6,
STIM1, SUFU, SUZ12, SYNJ1, SYP, SYT1, TAFAZZIN, TANC1, TAT, TBC1D9, TBP, TBX2, TBX3, TDP1, TEAD1, TERT, TFAP2B, TFCP2, TFE3, TFPI2, TFRC, TGFB1, TGFBR1, TH, TIMM10,
TNC, TNF, TNFRSF10B, TNFRSF13C, TNFSF10, TNFSF13B, TNFSF14, TNNT1, TP53, TP63, TP73, TRA, TRIP13, TRPM5, TSPAN31, TTN, TUBA1B, TWIST2, TXN, UCHL3, UTRN, UTS2, UTS2R, UVRAG, VANGL2,
VEGFA, VGLL2, VIM, VPS13A, WASF1, WDR48, WEE1, WLS, WNK1, WNT2, WNT3A, WT1, XAB2, XIAP, YAP1, YBX1, YES1, ZBTB16, ZHX2, ZNF281, ZNF331, ZNF609
